Organism: Mus musculus
Source: miEAA, miRWalk GO mature

microRNAs (20):
mmu-miR-7b-5p, mmu-miR-9-5p, mmu-miR-17-5p, mmu-miR-340-5p, mmu-miR-541-5p, mmu-miR-425-5p, mmu-miR-23b-3p, mmu-miR-181a-5p, mmu-miR-758-3p, mmu-miR-223-3p, mmu-miR-206-3p, mmu-miR-23a-3p, mmu-miR-136-5p, mmu-miR-324-3p, mmu-miR-34b-5p, mmu-miR-124-3p, mmu-miR-15a-5p, mmu-miR-297a-5p, mmu-miR-31-5p, mmu-miR-1a-3p

microRNA set: GO0005882 intermediate filament
